negative regulation of cysteine-type endopeptidase activity involved in apoptotic signaling pathway (GO:2001268)
Rattus norvegicus, miEAA, GO Annotations indirect mature

microRNAs (5):
rno-miR-290, rno-miR-664-3p, rno-miR-338-3p, rno-miR-125a-5p, rno-miR-132-3p
